PTPN3
Homo sapiens, Harmonizome dataset DEPOD Substrates of Phosphatases

protein tyrosine phosphatase, non-receptor type 3. The protein encoded by this gene is a member of the protein tyrosine phosphatase (PTP) family. PTPs are known to be signaling molecules that regulate a variety of cellular processes including cell growth, differentiation, mitotic cycle, and oncogenic transformation. This protein contains a C-terminal PTP domain and an N-terminal domain homologous to the band 4.1 superfamily of cytoskeletal-associated proteins. P97, a cell cycle regulator involved in a variety of membrane related functions, has been shown to be a substrate of this PTP. This PTP was also found to interact with, and be regulated by adaptor protein 14-3-3 beta. Several alternatively spliced transcript variants encoding different isoforms have been found for this gene. [provided by RefSeq, Feb 2009] (NCBI Entrez Gene Database, 5774)

Link: http://www.koehn.embl.de/depod/showp.php?gene=PTPN3
Set type: phosphatase
Association: substrate-phosphatase associations from curation of literature and protein informatics databases
Measurement: association by data aggregation

Genes (4):
- CD247 (CD247 molecule)
- GHR (growth hormone receptor)
- MAPK12 (mitogen-activated protein kinase 12)
- VCP (valosin containing protein)
